Papiine alphaherpesvirus 2 tegument protein UL21 (gene: UL21)
Homo sapiens, Enrichr library Virus-Host PPI P-HIPSTer 2020

Set type: human proteins that interact, or are predicted to interact, with a virus or viral protein
Resource: http://phipster.org/

Genes (17):
- BAG3 (BAG cochaperone 3)
- YWHAB (tyrosine 3-monooxygenase/tryptophan 5-monooxygenase activation protein beta)
- ITGA4 (integrin subunit alpha 4)
- YWHAZ (tyrosine 3-monooxygenase/tryptophan 5-monooxygenase activation protein zeta)
- GRB2 (growth factor receptor bound protein 2)
- YWHAQ (tyrosine 3-monooxygenase/tryptophan 5-monooxygenase activation protein theta)
- SFN (stratifin)
- YWHAH (tyrosine 3-monooxygenase/tryptophan 5-monooxygenase activation protein eta)
- STAT3 (signal transducer and activator of transcription 3)
- ABL1 (ABL proto-oncogene 1, non-receptor tyrosine kinase)
- YWHAG (tyrosine 3-monooxygenase/tryptophan 5-monooxygenase activation protein gamma)
- STAT1 (signal transducer and activator of transcription 1)
- ESR1 (estrogen receptor 1)
- YWHAE (tyrosine 3-monooxygenase/tryptophan 5-monooxygenase activation protein epsilon)
- SRC (SRC proto-oncogene, non-receptor tyrosine kinase)
- FYN (FYN proto-oncogene, Src family tyrosine kinase)
- BRCA1 (BRCA1 DNA repair associated)
